Phenotype: abnormal acellular cementum morphology
Species: Mus musculus
Database: Mouse Genome Informatics, Mammalian Phenotype annotations of single-gene genotypes
Description: any structural anomaly of the acellular layer of cementum, a living tissue that does not incorporate cells (cementocytes) into its structure, consisting only of extracellular matrix components and mineral; acellular cementum is the first cementum deposited on the dentin of the forming root, and is predominantly found on the cervical/coronal portion of the tooth root; it anchors the primary collagen fibers of the periodontal ligament, providing a strong attachment between the tooth and surrounding alveolar bone
Identifier: MP:0030545
Synonyms: abnormal acellular extrinsic fiber cementum morphology; abnormal primary cementum morphology
Parent terms: is a abnormal cementum morphology

Genes whose perturbation gives this phenotype (3):
- Alpl (alkaline phosphatase, liver/bone/kidney): Alpl<tm2.1Jlm>/Alpl<+> PMID:25716980
- Dmp1 (dentin matrix protein 1): Dmp1<tm1Mis>/Dmp1<tm1Mis> PMID:18573980
- Ibsp (integrin binding sialoprotein): Ibsp<tm1Jeau>/Ibsp<tm1Jeau> PMID:23183644
